Organism: Homo sapiens
Source: Harmonizome dataset HMDB Metabolites of Enzymes
Set type: metabolite
Association: protein-metabolite associations by manual literature curation
Measurement: association by literature curation

Genes (34):
APOA1, APOA4, APOA5, APOB, APOC3, APOE, CD36, CEL, CES1, CETP, CPT1A, CPT1B, CPT2, DGAT1, DGAT2, LIPA, LIPC, LIPE, LIPF, LIPG, LPL, MGLL, MOGAT1, MOGAT2, MOGAT3,
MTTP, P4HB, PLB1, PNLIP, PNLIPRP1, PNLIPRP2, PNPLA3, PNPLA4, SLC27A1

Gene list: TG(18:1(11Z)/18:3(9Z,12Z,15Z)/20:4(5Z,8Z,11Z,14Z))
Link: http://www.hmdb.ca/metabolites/HMDB49565
